# GLYCEROL PHENYLBUTYRATE

Organism: Homo sapiens
Source: DGIdb

Targets (6):
- OTC (ornithine transcarbamylase): PharmGKB
- ASS1 (argininosuccinate synthase 1): PharmGKB
- CPS1 (carbamoyl-phosphate synthase 1): PharmGKB
- ASL (argininosuccinate lyase): PharmGKB
- NAGS (N-acetylglutamate synthase): PharmGKB
- ARG1 (arginase 1): PharmGKB
